FCERI mediated NF-kB activation
Homo sapiens, miEAA, miRPathDB Reactome mature

microRNAs (14):
- hsa-miR-100-5p
- hsa-miR-200b-3p
- hsa-miR-3161
- hsa-miR-324-5p
- hsa-miR-331-3p
- hsa-miR-493-3p
- hsa-miR-548au-3p
- hsa-miR-599
- hsa-miR-651-3p
- hsa-miR-653-5p
- hsa-miR-6716-5p
- hsa-miR-6760-5p
- hsa-miR-6878-5p
- hsa-miR-892b
